Orthostatic Headache
Homo sapiens, DisGeNET, all sources

UMLS: C0751186
Class: Sign or Symptom

Score 0.3 or more (5):
- CSF3 (colony stimulating factor 3)
- GNRH1 (gonadotropin releasing hormone 1)
- IFNA2 (interferon alpha 2)
- IL6 (interleukin 6)
- OXT (oxytocin/neurophysin I prepropeptide)

Score below 0.1, mostly text-mined (2):
CSF2 LAMC2
